Phenotype: backing decreased
Species: Caenorhabditis elegans
Database: WormBase phenotype annotations
Description: Animals spend less time backing compared to control animals.
Identifier: WBPhenotype:0002344
Parent terms: is a backward locomotion variant

Genes whose perturbation gives this phenotype (131):
- acr-7 (Acetylcholine receptor subunit alpha-type acr-7): (allele) WBPaper00043908
- unc-104 (Kinesin-like protein unc-104): (allele) WBPaper00043908
- egl-24: (allele) WBPaper00043908
- unc-4 (Homeobox protein unc-4): (allele) WBPaper00043908
- 21ur-2262 (ncRNA): (allele) WBPaper00043908
- ins-22 (putative insulin-like peptide alpha-type 2): (allele) WBPaper00043908
- ric-19 (Resistance to inhibitors of cholinesterase protein 19): (allele) WBPaper00043908
- flp-11 (SPLDEEDFAPESPLQ-amide): (allele) WBPaper00043908
- gpa-2 (Guanine nucleotide-binding protein alpha-2 subunit): (allele) WBPaper00043908
- egl-6 (G-protein coupled receptors family 1 profile domain-containing protein): (allele) WBPaper00043908
- jnk-1 (Stress-activated protein kinase jnk-1): (allele) WBPaper00043908
- unc-116 (Kinesin heavy chain): (allele) WBPaper00043908
- T19C4.12 (ncRNA): (allele) WBPaper00043908
- nlp-3 (Neuropeptide-Like Protein): (allele) WBPaper00043908
- nlp-18 (Neuropeptide-Like Protein): (allele) WBPaper00043908
- 21ur-4646 (ncRNA): (allele) WBPaper00043908
- acr-23 (Acetylcholine receptor monepantel-1;Betaine receptor acr-23): (allele) WBPaper00043908
- flp-21 (GLGPRPLRF-amide): (allele) WBPaper00043908
- egl-33: (allele) WBPaper00043908
- snf-5 (Sodium-dependent transporter snf-5): (allele) WBPaper00043908
- dpy-20 (Protein dumpy-20): (allele) WBPaper00043908
- mir-124 (ncRNA): (allele) WBPaper00043908
- ins-3 (putative insulin-like peptide beta-type 3): (allele) WBPaper00043908
- npr-20 (Thyrotropin-releasing hormone receptor): (allele) WBPaper00043908
- tbh-1 (Tyramine beta-hydroxylase): (allele) WBPaper00043908
- F53F10.9: (allele) WBPaper00043908
- unc-44 (AO66 ankyrin;Ankyrin-2;Trans-sialidase;UNC-44;ZU5 domain-containing protein): (allele) WBPaper00043908
- acr-15 (Acetylcholine receptor subunit alpha-type acr-15): (allele) WBPaper00043908
- unc-103 (Cyclic nucleotide-binding domain-containing protein;Potassium voltage-gated channel unc-103): (allele) WBPaper00043908
- ins-18 (INSulin related): (allele) WBPaper00043908
- T19C4.t1 (tRNA-Leu): (allele) WBPaper00043908
- C25D7.19: (allele) WBPaper00043908
- mod-5 (Transporter): (allele) WBPaper00043908
- sng-1 (Synaptogyrin homolog 1): (allele) WBPaper00043908
- gly-2 (Alpha-1,6-mannosylglycoprotein 6-beta-N-acetylglucosaminyltransferase): (allele) WBPaper00043908
- unc-77 (Sodium leak channel NALCN): (allele) WBPaper00043908
- syg-2 (Nephrin;Synaptogenesis protein syg-2): (allele) WBPaper00043908
- unc-31 (Calcium-dependent secretion activator): (allele) WBPaper00043908
- flp-17 (FMRF-Like Peptide): (allele) WBPaper00043908
- C29E6.8 (ncRNA): (allele) WBPaper00043908
- unc-2 (Voltage-dependent calcium channel type A subunit alpha-1): (allele) WBPaper00043908
- unc-16 (JNK-interacting protein): (allele) WBPaper00043908
- del-1 (Amiloride-sensitive sodium channel subunit alpha;Degenerin del-1): (allele) WBPaper00043908
- egl-12: (allele) WBPaper00043908
- gpa-1 (Guanine nucleotide-binding protein alpha-1 subunit): (allele) WBPaper00043908
- flp-20 (FMRF-Like Peptide): (allele) WBPaper00043908
- 21ur-4260 (ncRNA): (allele) WBPaper00043908
- unc-101 (AP-1 complex subunit mu-1-I;MHD domain-containing protein): (allele) WBPaper00043908
- trp-2 (Transient receptor ion channel domain-containing protein): (allele) WBPaper00043908
- unc-68 (Ryanodine receptor): (allele) WBPaper00043908
- dop-2 (Dopamine receptor 2): (allele) WBPaper00043908
- daf-3 (Smad protein daf-3): (allele) WBPaper00043908
- T19C4.17 (ncRNA): (allele) WBPaper00043908
- ins-16 (INSulin related): (allele) WBPaper00043908
- T19C4.5 (GLOBIN domain-containing protein): (allele) WBPaper00043908
- flp-1 (SQPNFLRF-amide): (allele) WBPaper00043908
- ins-2 (putative insulin-like peptide beta-type 2): (allele) WBPaper00043908
- unc-26 (Synaptojanin): (allele) WBPaper00043908
- flp-12 (FMRF-Like Peptide): (allele) WBPaper00043908
- C38D9.2 (RING-type domain-containing protein): (allele) WBPaper00043908
- unc-37 (Transcription factor unc-37): (allele) WBPaper00043908
- nlp-14 (Neuropeptide-Like Protein): (allele) WBPaper00043908
- egl-7: (allele) WBPaper00043908
- npr-5 (G-protein coupled receptors family 1 profile domain-containing protein): (allele) WBPaper00043908
- T01B6.1 (uncharacterized protein): (allele) WBPaper00043908
- unc-122 (Olfactomedin-like domain-containing protein): (allele) WBPaper00043908
- C01G10.20: (allele) WBPaper00043908
- asic-1 (Degenerin-like protein asic-1): (allele) WBPaper00043908
- egl-50: (allele) WBPaper00043908
- nlp-1 (Neuropeptide-like protein 1): (allele) WBPaper00043908
- nlp-2 (Neuropeptide-Like Protein): (allele) WBPaper00043908
- trpa-1 (Ion transport domain-containing protein;Transient receptor potential cation channel subfamily A member 1 homolog): (allele) WBPaper00043908
- unc-69 (Short coiled-coil protein;Short coiled-coil protein homolog): (allele) WBPaper00043908
- flp-9 (KPSFVRF-amide 2): (allele) WBPaper00043908
- nlp-8 (SFDRMGGTEFGLM): (allele) WBPaper00043908
- tdc-1 (Tyrosine decarboxylase): (allele) WBPaper00043908
- unc-76 (MitMem_reg domain-containing protein;UNC-76): (allele) WBPaper00043908
- sma-2 (Dwarfin sma-2;MH2 domain-containing protein): (allele) WBPaper00043908
- unc-32 (V-type proton ATPase 116 kDa subunit a 1): (allele) WBPaper00043908
- T19C4.19 (ncRNA): (allele) WBPaper00043908
- acc-4 (Acetylcholine-gated ion channel acc-4;Ligand-Gated ion Channel): (allele) WBPaper00043908
- npr-11 (Putative neuropeptide Y receptor 11): (allele) WBPaper00043908
- trp-1 (Transient receptor ion channel domain-containing protein;Transient-receptor-potential-like protein): (allele) WBPaper00043908
- unc-18 (Acetylcholine regulator unc-18): (allele) WBPaper00043908
- flp-16 (GQTFVRF-amide): (allele) WBPaper00043908
- egl-27 (Egg-laying defective protein 27;GATA-type domain-containing protein): (allele) WBPaper00043908
- unc-3 (Transcription factor unc-3): (allele) WBPaper00043908
- hcf-1 (Host cell factor homolog hcf-1): (allele) WBPaper00043908
- mod-1 (Serotonin-gated chloride channel mod-1): (allele) WBPaper00043908
- unc-1 (Band 7 domain-containing protein;Protein unc-1): (allele) WBPaper00043908
- nlp-12 (Neuropeptide-Like Protein): (allele) WBPaper00043908
- lin-39 (Homeobox protein lin-39): (allele) WBPaper00043908
- unc-105 (Degenerin-like protein unc-105): (allele) WBPaper00043908
- trp-4 (Ion transport domain-containing protein): (allele) WBPaper00043908
- 21ur-8078 (ncRNA): (allele) WBPaper00043908
- egl-20 (Protein Wnt): (allele) WBPaper00043908
- acr-19 (AcetylCholine Receptor): (allele) WBPaper00043908
- unc-30 (Homeobox domain-containing protein;Homeobox protein unc-30): (allele) WBPaper00043908
- egl-5 (Homeobox protein egl-5): (allele) WBPaper00043908
- 21ur-11728 (ncRNA): (allele) WBPaper00043908
- unc-34 (VASP tetramerization domain-containing protein;VASP_tetra domain-containing protein;WH1 domain-containing protein): (allele) WBPaper00043908
- unc-8 (Degenerin unc-8): (allele) WBPaper00043908
- egl-31: (allele) WBPaper00043908
- W07E11.1 (glutamate synthase (NADH)): (allele) WBPaper00043908
- unc-108 (Ras-related protein Rab-2): (allele) WBPaper00043908
- snf-8 (pseudo): (allele) WBPaper00043908
- del-9 (DEgenerin Like): (allele) WBPaper00043908
- 21ur-14100 (ncRNA): (allele) WBPaper00043908
- mec-10 (Degenerin mec-10): (allele) WBPaper00043908
- unc-60 (Actin-depolymerizing factor 2): (allele) WBPaper00043908
- syg-1 (Ig-like domain-containing protein;Synaptogenesis protein syg-1): (allele) WBPaper00043908
- trpa-2 (Ion_trans domain-containing protein): (allele) WBPaper00043908
- vab-7 (Homeobox protein vab-7): (allele) WBPaper00043908
- 21ur-7268 (ncRNA): (allele) WBPaper00043908
- unc-38 (Acetylcholine receptor subunit alpha-type unc-38): (allele) WBPaper00043908
- dop-4 (Dopamine receptor 4): (allele) WBPaper00043908
- unc-9 (Innexin;Innexin unc-9): (allele) WBPaper00043908
- cat-4 (GTP cyclohydrolase 1): (allele) WBPaper00043908
- T14B1.1 (DUF4116 domain-containing protein): (allele) WBPaper00043908
- unc-98 (Zinc finger protein unc-98): (allele) WBPaper00043908
- egl-32: (allele) WBPaper00043908
- egg-5 (Inactive protein-tyrosine phosphatase egg-5): (allele) WBPaper00043908
- egl-18 (Putative transcription factor egl-18): (allele) WBPaper00043908
- F55A8.7: (allele) WBPaper00043908
- unc-118: (allele) WBPaper00043908
- 21ur-5158 (ncRNA): (allele) WBPaper00043908
- flp-3 (TPLGTMRF-amide): (allele) WBPaper00043908
- unc-63 (Acetylcholine receptor subunit alpha-type unc-63): (allele) WBPaper00043908
- ocr-4 (Ion transport domain-containing protein): (allele) WBPaper00043908
- lev-8 (AcetylCholine Receptor): (allele) WBPaper00043908
- npr-7 (G-protein coupled receptors family 1 profile domain-containing protein): (allele) WBPaper00043908
